Organism: Mus musculus
Source: TFLink, small- and large-scale evidence

Targets (6):
- Cdh1 (cadherin 1)
- Cdkn2b (cyclin dependent kinase inhibitor 2B)
- Egr2 (early growth response 2)
- Krt19 (keratin 19)
- Pax6 (paired box 6)
- Tgfbr2 (transforming growth factor, beta receptor II)

Transcription factor: Meis2 (Meis homeobox 2)
